Organism: Homo sapiens
Source: Harmonizome dataset GeneRIF Biological Term Annotations
Set type: biological term
Association: gene-biological term associations from literature-supported statements describing functions of genes
Measurement: association by literature curation

Genes (37):
AIPL1, APOE, ATIC, BHLHE23, C2, C3, CABP4, CACNA1F, CDKN2B-AS1, CEP290, CFH, CHM, CNGA3, GNAT1, GPR179, GRM6, IL10, IQCB1, LRP5, MAPT, MYO7A, NUB1, NYX, OPA1, OPN1LW,
OPN1MW, PITX3, POC1B, POLG, RDH5, RHO, RPE65, SCN1A, SLC24A1, TMCO1, TRPM1, VEGFA

Gene list: blindness
